# gallbladder development

Organism: Homo sapiens
Source: Gene Ontology annotations
Aspect: biological process
Evidence codes: IMP mutant phenotype

The progression of the gallbladder over time, from its initial formation to the mature structure. The gallbladder is a cavitated organ that stores bile.

Genes annotated directly (1):
- NIPBL (NIPBL cohesin loading factor): involved in, IMP PMID:19242925

Identifier: GO:0061010
Parent terms: is a animal organ development; part of hepaticobiliary system development
